Relations of Homo sapiens ZFX in curated interaction databases, through Pathway Commons

ZFX interacts with BRD4 (BioGRID) [PMID 30554943]; CDC23 (IntAct/BioGRID) [PMID 26496610]; CENPQ (IntAct/BioGRID) [PMID 26496610]; H2AB2 (BioGRID) [PMID 33961781]; H2AB3 (BioGRID) [PMID 33961781]; H4C1 (BioGRID) [PMID 30804502]; H4C11 (BioGRID) [PMID 30804502]; H4C12 (BioGRID) [PMID 30804502]; H4C13 (BioGRID) [PMID 30804502]; H4C14 (BioGRID) [PMID 30804502]; H4C15 (BioGRID) [PMID 30804502]; H4C16 (BioGRID) [PMID 30804502]; H4C2 (BioGRID) [PMID 30804502]; H4C3 (BioGRID) [PMID 30804502]; H4C4 (BioGRID) [PMID 30804502]; H4C5 (BioGRID) [PMID 30804502]; H4C6 (BioGRID) [PMID 30804502]; H4C8 (BioGRID) [PMID 30804502]; H4C9 (BioGRID) [PMID 30804502]; HSCB (IntAct) [PMID 24606901]; KRR1 (BioGRID) [PMID 33961781]; LARP7 (BioGRID) [PMID 33961781]; NR3C1 (BioGRID) [PMID 28611094]; NUP43 (BioGRID) [PMID 37689310]; RIGI (BioGRID) [PMID 32513696].
ZFX interacts with RPL31 (BioGRID) [PMID 33961781]; TRIM25 (BioGRID) [PMID 29117863]; VIRMA (BioGRID) [PMID 29507755]; ZFY (IntAct/BioGRID) [PMID 28514442, 33961781]; ZNF346 (BioGRID) [PMID 33961781].